Disease: Tardive Dyskinesia
Species: Rattus norvegicus
Database: Rat Genome Database disease ontology annotations
Description: Drug-related movement disorder characterized by uncontrollable movements in certain muscles. It is associated with a long-term exposure to certain neuroleptic medications (e.g., METOCLOPRAMIDE).
Identifier: DOID:9001312
Synonyms: Tardive Dystonia; Tardive Dystonias
Parent terms: is a Drug-Induced Dyskinesia
Evidence codes: ISO sequence orthology

Genes annotated directly (3):
- Drd3 (dopamine receptor D3): ISO PMID:12960753
- Cyp1a2 (cytochrome P450, family 1, subfamily a, polypeptide 2): treatment, ISO PMID:10889552
- Sod2 (superoxide dismutase 2): ISO PMID:12960753
